GO term: positive regulation of transcription of nucleolar large rRNA by RNA polymerase I
Species: Macaca mulatta
Database: Gene Ontology annotations
Description: Any process that activates or increases the frequency, rate or extent of transcription of nuclear large rRNA mediated by RNA polymerase I.
Identifier: GO:1901838
Synonyms: activation of transcription of nuclear rRNA large Pol I transcript; positive regulation of transcription of nuclear large rRNA transcript from RNA polymerase I promoter; positive regulation of transcription of nuclear rRNA large Pol I transcript; up regulation of transcription of nuclear large rRNA transcript from RNA polymerase I promoter; up regulation of transcription of nuclear rRNA large Pol I transcript; up-regulation of transcription of nuclear large rRNA transcript from RNA polymerase I promoter
Parent terms: is a positive regulation of transcription by RNA polymerase I; is a regulation of transcription of nucleolar large rRNA by RNA polymerase I
Regulates: positively regulates nucleolar large rRNA transcription by RNA polymerase I
Aspect: biological process
Evidence codes: IBA biological aspect of ancestor; IEA electronic annotation

Genes annotated directly (1):
- PWP1 (PWP1 homolog, endonuclein): involved in, IBA; IEA

Genes annotated directly: involved in, IEA (10):
PIH1D1, MTOR, NUCLEOLIN, MARS1, NOL11, SIRT7, IPPK, DDX11, SMARCA4, SMARCB1
